microRNA set: Pnpla3
Species: Mus musculus
Database: miEAA, miRTarBase mature

microRNAs (20):
mmu-miR-1195, mmu-miR-1199-5p, mmu-miR-665-3p, mmu-miR-3089-5p, mmu-miR-339-5p, mmu-miR-3082-5p, mmu-miR-10a-5p, mmu-miR-466l-3p, mmu-miR-298-5p, mmu-miR-3066-5p, mmu-miR-376c-3p, mmu-miR-10b-5p, mmu-miR-876-5p, mmu-miR-466p-3p, mmu-miR-706, mmu-miR-453, mmu-miR-466b-3p, mmu-miR-466c-3p, mmu-miR-804, mmu-miR-709
